Gene list: lateral anterior hypothalamic nucleus
Species: Mus musculus (genes given as human orthologs)
Database: Harmonizome dataset Allen Brain Atlas Adult Mouse Brain Tissue Gene Expression Profiles
Set type: tissue
Association: gene-tissue associations by differential expression of gene across tissues
Measurement: gene expression by in situ hybridization

High expression (654):
SLC67A1, LTF, ITGB6, CCDC39, CCT6B, ARL5B, UBE3A, PRPSAP1, RALB, RNASE13, NAT8, ADAMTS18, ULK3, AGA, NFKBID, HAL, ITIH1, HOXA10, TMEM190, SIGIRR, SLC22A24, FAIM, TLX2, CDK5RAP3, ZBTB5,
APBA3, TTC24, CIRBP, SZRD1, MLANA, DERL3, VCPKMT, PSMB8, N4BP2L1, MAP3K11, SPINK5, CCNJ, CHAF1A, IMPG1, C17orf58, MMRN1, COLEC11, SULT1B1, ANKRD9, PRG3, IMMP2L, IFI44L, PKD1L1, KISS1R, SLC13A1,
CYB5D1, ICE2, IL27RA, NIPAL4, REG1B, C4orf33, GRAMD1A, PCDH8, ZNF551, ATP7B, NDFIP1, DAXX, RXFP3, CMPK1, RTL3, RAB27B, KPRP, CANX, COL4A4, PHC3, TUBAL3, TEX22, ZNF267, TBC1D10C, URI1,
CATSPERG, REV3L, CPLANE1, ALPK3, NAPRT, ATXN7L3B, HDGFL3, ATXN1, ITGA10, PNRC2, EFNA2, NCR1, CYP1A1, H3C15, SMAD9, INTS9, SETD5, MCM4, DAAM1, PIWIL2, SLC6A18, NT5DC1, LGALS12, MKNK1, ARHGAP27,
THAP7, ADAM28, PFDN4, RNF186, RLBP1, DDX19B, TEX28, BORCS5, ZSCAN10, RPL3L, TOP3A, TRIM38, OTP, HOOK3, PCTP, MAIP1, TGM4, PLCB2, TMPRSS11A, TPP2, IFIT1B, KLKB1, CASTOR1, MFAP2, GABRP,
GUCD1, LY86, EXOSC7, RD3, MTIF2, KIF2C, BARX2, VWC2, ZNF362, NR2C1, ATG10, JMJD8, VAX1, IGF2BP1, TMEM208, RTL8B, ZNF112, GPR50, SLC25A34, CLRN3, FRMPD2, GPATCH2, EEF2KMT, HSF4, AHCY,
ADAM30, AMACR, RBM6, PEX3, DAPK2, MPO, PLAC8, SPINT1, GALNT1, AP4M1, MUC13, HS6ST2, CYB561D1, SMC6, PRRC2B, DRAM1, NTS, RMDN2, BBOX1, AVP, PAFAH1B2, HEATR1, POLDIP3, PHETA2, TOX4,
C9orf152, GNB3, G6PC1, GTF2H1, CAMP, C8orf58, BRWD1, SYNGR2, MTTP, LIN28B, RHBDD2, SH3TC2, NUP58, IFI35, SCARA5, FBP1, ARR3, SSH1, PNMA8B, CSTF2, PHF13, REG4, CCDC178, IFRD2, CYB561D2,
STRIP1, TRH, GPR62, PIK3IP1, MBL2, SLC38A10, MS4A5, SLC37A1, NEMP2, CYBB, CALCR, PLSCR1, OR56A4, IRF1, AFF4, USB1, BAG2, TSLIG3B, OR4K5, ERN1, NR5A1, SDSL, BORCS7, CHTF18, PRPSAP2,
ABCB4, TEAD2, TCEA2, CAV3, METTL2A, DPP7, DICER1, FUBP3, MAPKAPK5, CATSPERB, EPO, CD320, BYSL, ARID3A, CES3, USP1, ATOH1, RPS23, RPS15, BSPRY, MEIG1, SOD3, ARMC3, CDC7, DLGAP5,
MGAM, ONECUT1, PPY, MORN1, TUT1, SLC5A2, HIP1R, KLHL36, PLIN5, FAM221B, TCEA3, RPA3, MIS12, ALX3, P2RX2, ALKBH8, CCDC15, TSPO, DCXR, ALPG, TNFAIP3, FKBP6, UCK2, VGF, XPC,
RPS21, BNIPL, FAIM2, RPL8, TMEM101, TAF12, HSD3B1, TBL3, GPR132, GEMIN5, VPS13C, LRRC45, CYP26A1, MAGOHB, HEMGN, PRSS50, CUTC, IRF8, SGCZ, CHD1L, TAB1, GNL3L, AWAT2, KLF4, CPT1B,
CNOT10, FAM53A, PHF5A, EXOC3L2, NIPSNAP3A, LSM2, CRYZ, SCN7A, DNASE2, ATP13A4, STOX1, SCG5, INHBC, CFAP161, HNF4A, EPB41L4B, ASIC3, H2BC10, CPSF7, SPATA9, NOG, LCMT2, NUDCD2, NR2F2, CCL4,
FAM53C, CDC42EP2, NKAPD1, CD5, TMPRSS11D, RP1L1, CLN3, PPAN, TLR9, PAK1IP1, IGBP1, ANGPTL1, NIT2, MOSPD2, KRT8, TMEM161B, FXYD4, PROC, SHTN1, BCS1L, ANAPC4, HNRNPD, CD86, HESX1, KLHL21,
LRRC40, CYP4A22, USP27X, NXF1, RFTN1, PLA2G3, MOB3B, FEZF1, OXT, CPB2, DPH6, PPP4C, ALDH18A1, MINAR2, ALKBH3, SASS6, CORO1C, QRFP, STAG3, SCAMP4, SLC5A11, SPMAP2, MYG1, SDR16C5, COX7A2,
GBP4, CHRNA10, COL9A2, DCP1B, PRMT1, COG2, HTR7, ZAN, CCN4, FBXL4, MYCBP2, GALNS, VSIG2, TUBG2, CINP, DRC10, DOCK2, INSL5, CASD1, TXNDC11, SDF4, METTL1, REG3G, SLC25A38, NMRK1,
RSPH3, COL25A1, CIMIP6, HPN, SSH3, HOXA4, BFSP2, KAZN, RCAN1, KANSL1, EFHD1, LRRC10, SSR1, ALDH3B1, SPATS2, ECHDC1, FBXO21, RPP30, RAB3IL1, SNRNP70, USP30, CD53, TTLL12, WBP1, PPP1R26,
SEZ6L, GOLPH3L, GPS1, USP11, RNASE2, SSBP4, CTXN2, BMP2, KTI12, HDAC10, DENND6A, LAD1, TEAD4, RBBP8, ATAD5, DPPA4, C14orf180, RDH12, CD209, P3H3, ZNF208, UBE2T, SHE, ZNF496, MMP7,
BOC, CMTR1, ORMDL1, COL4A3, NPBWR1, PPCDC, SENP7, CFB, CCDC138, ANKRD34A, PLPP2, DNAJB4, ACTRT2, TXNDC5, WNT16, ANPEP, OR1L6, SLC28A3, KLHL15, ANAPC5, ARL10, OPTC, SAMSN1, FAM217A, RIPK3,
ING4, PCDH17, FGD6, PDIA2, PABPC4, WNT8A, LAIR1, MANSC1, CD247, BRD1, PEG10, VMA22, SFPQ, SMPD2, CENPM, IKZF1, GNPAT, EID2B, NAGS, VPS11, BCR, RECQL5, IFNG, TMEM40, MOGAT2,
ZMYM5, SMTNL2, NTPCR, SPZ1, NEURL2, FBXL20, TMEM128, ALOXE3, MMP3, EBI3, CISH, FAM110A, SURF4, SMTN, TRA2B, PCDHB2, ERG, SLAMF1, USP21, NAA30, ZDHHC11, PITHD1, GPX8, GDPGP1, RNASE4,
THAP4, FXYD6, PIERCE1, RIPPLY3, ZC2HC1B, ACP2, RRS1, RAB8B, OBSCN, CDKN2C, TRIM66, UPK3BL1, TCF3, DONSON, ANO2, IFT27, HHIPL1, METTL22, NRSN2, SLC25A24, TOE1, PNMA2, ZDHHC21, PHOSPHO2, SH3KBP1,
ENTPD8, SELL, GABRQ, TP53BP1, UVSSA, ZNF839, PGR, MPLKIP, ASPM, RBMX2, ITGAL, EEIG1, KCNV2, RNASE6, ZBTB24, BLCAP, MEMO1, RPP40, F10, SLC16A10, DSCAM, ZFP30, SH3YL1, KIRREL2, GTF3C2,
BUB3, GPX1, DES, DNAH1, PRPF38A, SPRY3, JAG2, CCNB3, UQCRC1, ARVCF, CCDC90B, LMOD3, RBM14, SLC35A1, CELSR3, SFXN2, RNF40, TEX47, GSTA3, B4GALT4, ZNF408, LANCL1, EPCAM, MESD, PRMT7,
MAP3K8, DKK4, RABIF, CAV2, PUS10, EEF1B2, UGT3A1, FAM170B, RTN4IP1, C20orf141, MAGEL2, SHMT1, SH3BP5L, AIMP1, HES1, MOSMO, CR1L, CNOT6L, NLRP5, CPA1, SMIM3, UBE2R2, STARD3NL, CPSF4, SLC14A2,
CTDSPL2, SDHAF2, PCDHGC3, TMEM183A, POLA1, BLK, TAC3, IDO2, METTL21A, HAP1, GRID1, SLAIN2, GALR1, EIF3M, RAD51B, NR1H3, WDR12, SDS, PKHD1, KCNK5, CLDN22, KRCC1, RALGPS2, ARL6, CD37,
FAM227A, ZBTB21, TOM1, CNPY3

Low expression (775):
GPR151, PACRG, RHOH, NDP, NAALADL2, ATP2C1, BLM, PRSS36, PEX11G, FAM8A1, KPNA2, TG, GRAMD2A, MAPK14, NDC80, BNIP1, BTBD8, TRIM33, SEPTIN5, PPP1R3D, ARHGAP10, RAB3IP, GLT1D1, COQ3, TMEM232,
COMMD9, RPS6KA3, MYOG, ZFP62, CDC42BPG, FIZ1, WRN, PYGO2, ZNF212, ADCY1, MYO1E, MAPK13, PFN1, COLGALT2, PPP3CC, RIMS4, CCDC154, RRAS, KCNMA1, HILPDA, MIPOL1, DDX4, ZNF175, PAQR9, UBXN1,
STBD1, DCAF5, NYAP2, CPLX3, OTOP2, ZNHIT2, SERF2, SLC5A6, SMC2, GAPDH, INTS6L, PABPC5, FXYD3, AOPEP, PCGF5, IKZF2, ZNF382, C18orf32, ZC3H4, ZDHHC14, LRCH4, DENND4C, KRT77, RABGAP1, APOL2,
SPRED2, VIPR1, EHBP1, PFAS, NLRP2, CCDC66, FBXO46, PRR29, RFC2, SIAH2, GNPTAB, WDR17, SCNN1B, BARX1, NOTCH1, PREB, PAXBP1, PAIP1, RC3H1, RAPGEF2, NPNT, RNF166, CDK5, RIGI, C11orf87,
PTPN7, HEXA, ARHGEF19, TMEM69, ATP6V1G1, ENO1, CBX6, MLLT6, MEX3C, SOCS2, MYLK3, SLC4A5, FDXR, SLC3A2, CLEC4D, CCDC43, NCAPD3, CCDC126, BTBD2, STYK1, HSD17B1, IKBKG, LMAN2, RAB11FIP5, IRAG2,
MSRB3, PDE7A, DNAH11, HOXC4, MCTS1, F7, SMG6, HDAC9, TCEAL5, GLT8D2, PTCD3, OR8D4, YAE1, PITRM1, ZMAT3, ZKSCAN3, UBE2G1, SACK1H, PTK7, SLC37A2, SGPL1, TRAK1, CRTAM, PATJ, MAP1LC3A,
FYRD1, KANSL1L, KRT76, SCUBE2, PGS1, PPP1R3A, UFD1, SELENOI, KYAT3, FGFBP3, PPFIA2, IPO11, GPKOW, COG6, MED26, PAN2, GRB14, ARHGEF37, DIXDC1, ZNF770, GALR3, ACOT4, HDAC1, GPR39, KSR1,
TRAPPC11, RGS7BP, SEC23A, MED23, KHDC4, NT5C1A, FAM90A1, CRISPLD1, UPK1A, ATP6AP2, TMED6, NIT1, LSM14B, DHX29, GNA14, WDTC1, MRPS18A, NAPG, TTC23, ZC3H7B, ABHD17A, AFF1, EMC7, KAZALD1, TIPRL,
ASAP1, GPR12, GRAMD1B, DUSP12, RLF, PRDM2, KIAA0825, GPR158, VAX2, PDGFB, ZDHHC23, CCNE1, COL5A1, SCUBE1, KIF6, ZNF438, TSPAN5, FOXK2, MARK1, PRRT3, EEF1AKMT1, ABCC8, LAMA5, LATS2, FOXI1,
MLXIP, DTD2, PDSS2, ACOT1, PRR9, SLC25A37, XPO4, POFUT4, MED24, WASF3, EFR3A, OR2V2, BICD1, TMEM216, TMEM45A, KCNJ11, NTNG2, MEDAG, PEBP1, LIPE, STRIP2, TRIM23, COQ8A, LRRC52, ANXA11,
TOMM22, XTBD1, RWDD1, FGF21, RAPGEF5, FBXO42, BRF1, SYVN1, ADRA2C, LRP4, SEC14L1, GBGT1, PRPF39, PLEKHM2, ANKLE2, IRAK4, ATP13A3, STRA6, LTB, COQ10A, EAF1, TBX20, TP53INP2, PCYT1A, CXCR5,
ACAD11, AFAP1, PURG, KCNJ3, LARP6, CEP57, BTBD1, RTF2, MYDGF, ADORA1, BUD13, MGAT3, ACKR5, CCDC88A, UEVLD, PDCD10, MTHFD2L, PLEKHA5, ZFP37, CCNO, WARS1, CWF19L2, FAF1, NFIC, IGF1R,
SCRN3, CSNK2A2, ECM1, POLR2G, GAB2, TTC39B, MOB4, OTOP3, CENATAC, PTHLH, ATP6V0A1, PPIL4, PRRG1, FBXO34, DHRS4, EVI5, NCOA1, GZMK, RASL10A, SSTR5, AKR1C3, OXLD1, ATG12, SSU72, DMGDH,
CEP72, INTU, UBE2Q1, COX11, SMC1A, ADGRL1, SSTR3, STK39, UGT1A6, GNAL, NUDT22, MDFIC, FUT2, EIF3J, UBAP1, SLC25A26, CHRNA5, LRP12, PLPBP, TLL1, ROBO3, PAX5, C1orf116, CORO2B, CA5B,
SLC25A46, ATP5MG, OR11A1, C11orf97, UBXN11, BDP1, CHST14, EPN3, PPM1B, VAV2, ING3, OGFRL1, TTC9, BCL2L15, ELL2, HKDC1, VPS13A, C6orf47, ZDHHC16, PPM1H, EPHB4, RAPGEF6, EPHX4, AMBP, CYP27B1,
HOXD1, CDC42BPB, GNB5, FBLN7, FBXL15, RABEP1, KLHL38, RHOU, PLGRKT, MTUS2, MRPS25, TIGD5, SYT7, AP5S1, BAG5, WDR75, PEX10, ASAH2, TOGARAM1, PSD4, ENY2, RUSC2, CCSER2, PGCKA1, SYNDIG1L,
KLHDC7A, INHBB, CLTC, MCHR1, COX14, SKIC8, ZBTB17, OR51F2, FRMPD4, NABP1, GKN1, TBC1D9, SEMA6B, BAP1, RPGRIP1, MCM2, MZB1, EGFLAM, ANKRD12, ACADM, ATP13A1, LGR4, MBD1, GPR119, ZC3HAV1L,
CYP2S1, LAMA3, DKC1, LARGE1, RAD23B, PHF7, LMF1, PDRG1, MRPL4, ACP3, GTPBP1, RMND5A, ORAI2, TSPAN12, ZNF266, HHATL, GABRD, WDR70, APOBEC2, TLK1, MRPS2, RNF216, FRZB, ACAT2, PDS5A,
KLHL3, TIMM10, GOPC, ATP6V1G2, C5orf52, FIBCD1, GMPPB, MPEG1, PHF24, ABCG1, CCDC85B, MTUS1, TERF2, WNT11, TFIP11, ITGA7, TFDP2, VEGFC, EML4, CFAP57, WTAP, DSTYK, NUAK2, FBXW7, CCDC177,
OXR1, MAFG, OR7A17, DEXI, CYTL1, MPV17, OTUD4, COIL, FGD3, PCDHB8, SF3B4, CDK6, DNA2, SLC25A44, RDH11, NCBP1, ZSWIM8, TDRD9, PTPRE, CYP2U1, EHD3, DCLK1, KDM3B, IGFN1, LARP4,
PNPLA5, ADAMTS17, CACNG7, INTS15, POLG, MRPL3, NUDT12, SLC45A4, CPS1, LPAR4, GRIN2A, MRPL49, PGBD5, DHX38, DUSP14, CCNY, LCORL, FRRS1L, STAR, PRCP, RNF182, NKIRAS1, FAAH, CRAMP1, KIF1C,
FAM131B, IPO7, NUP54, MMP21, EIF2A, CFL1, BTBD10, PSMC3, LGI2, ITSN2, PTPN21, HTR2B, TRIM6, TECPR2, MIX23, PODN, CAPN1, ITGA5, TP63, FLVCR1, PRKD2, PRPF40B, LOC101928220, ELP4, CSNK1G3,
POU3F4, TENT4B, CFAP96, MSANTD4, PEPD, CIMIP4, REPS2, CFAP221, SV2B, AKT1S1, CLIC5, EIF2S3, GRK2, TMC6, TMBIM4, YPEL4, ZBTB10, PACSIN3, ICMT, FSAF1, HCFC1R1, MAN2A1, CDC37, AGTPBP1, LRIG2,
C6orf120, TRADD, NOL10, KRT73, TDRD5, ZNF608, E2F8, PPP4R2, DHX36, CGRRF1, LRRTM3, STC2, SPATC1L, CELSR2, ZNF652, PEDS1, RIPOR3, KIF27, CPEB1, TAF1B, CPEB3, ACY3, PIH1D1, BRI3, KLHL12,
FAM107B, NRCAM, DPH1, DNAAF2, ORC2, MSANTD1, DNAJB14, TADA1, SKP2, PLEKHG5, SOCS4, C5, APAF1, ALDH7A1, SCN8A, SIAE, TFF1, MTHFD1, SLC12A6, DNAH14, WWP1, SLC29A2, LARP7, TRIM37, LMBRD2,
CCDC13, TRIM16, CDK16, EXOC3L1, CERK, ATXN3, SLC37A4, ZFP36L2, PGAP6, IFFO1, JAK1, LDAF1, DDHD2, ARHGEF28, RHOBTB1, MMP10, FERD3L, TIGAR, LOC102723899, RBAK, RBKS, MISO1, SUPT4H1, ANKRD13C, MAPK8,
FBXO16, FUT9, CEP43, HERPUD2, HELB, CPM, GRIK4, MGAT5, PTOV1, ABO, RCOR1, ACER2, GSPT1, MYBPHL, CD55, NMRK2, SLC41A1, KIAA1217, JRKL, ODR4, CPXCR1, USP48, RALGAPA2, SMIM7, SLC2A8,
WNT10B, HS6ST1, TM2D1, ACVR1, RLN3, PSMB7, LBR, CCDC33, ITPA, YTHDF1, CYB5R1, CHST15, NQO2, TBC1D2, RO60, MAP3K13, FAT1, FOXR2, JMJD6, CFAP69, PRDM15, GLCCI1, BIN3, NFIB, SLC35E2B,
PLS1, NRIP3, JAG1, AOAH, NEUROD6, ABCC1, SPACA1, H1-8, PHF20, TBC1D31, ZNF180, GPCPD1, SHISA4, GAL3ST3, CNOT11, PFKFB2, ADAP1, SAG, RAB19, CALN1, ADGRE1, ZNF469, ABCF1, RNF181, PSMB2,
CDK14, TLR7, PDGFA, FAN1, ADA, OR10W1, SLC24A4, NEK1, CCNYL1, SPTA1, SLC4A7, PCGF3, RAD52, PKNOX2, FAM151B, FREM2, ZSCAN30, HHIPL2, KIF2B, NCAPD2, ZNF778, ZBTB26, RAB5C, TSNAXIP1, TBX4,
HDAC4, RAB1A, PRAM1, PLAU, GALNT7, PSMC1, MFAP3L, INPP5J, LYSMD2, INPP4A, SFXN4, EIF4B, TLE6, OSBPL8, SPATA25, MTPAP, SNF8, CACNB4, PIP5K1C, MMP24, GPR155, USP44, TICAM2, PTPN4, CIBAR1
